Organism: Homo sapiens
Source: ChEA3 tissue library, lung
Content: genes co-expressed with the factor in samples of this tissue

Co-expressed genes (300):
CCDC14, CSRNP3, ZNF663P, APCDD1, ZNF135, WNK3, SOX5, USP48, FREM1, FREM2, ZNF711, TIA1, SALL2, SLIT1, NLGN1, NREP, IRAK1BP1, MCF2L, HACE1, MBTD1, UPF3A, MTURN, HFM1, NAALAD2, GRIK4,
EPHX2, L3MBTL1, PBX1, DNAJC16, GNAO1, MAPK10, TMCC2, CRMP1, TDRP, TET1, ADGRB3, COL24A1, PTPRD, HYDIN2, ST8SIA3, SMAD9, ARHGAP28, RIMBP2, ADAM22, EGFEM1P, PTGR2, SOX11, CACNA1B, CRACD, TBCEL,
ZNF616, WASF3, CHST8, SULT1E1, ZNF594, TRIM71, ZNF662, TRIM24, SLC25A27, TMEM132C, WDR19, CELP, CBFA2T2, XKR7, MEOX2, MOB1B, PGAP1, MEIS1, RSPO2, CTC-539A10.7, KCNH8, ERC2, GUCY1A1, SPATS2, KCNC1,
RGS22, TCEAL3, MEX3A, PEG3, PIEZO2, SREK1IP1, DOK6, SLC4A8, ARL10, ZNF423, DYNLL1P7, C21orf58, ZNF490, MBD5, CEP162, CNTN3, STXBP5L, SCG3, IZUMO1, CTC-425K20.1, KCNA2, ZNF608, CLIC4P1, RPL21P66, RP11-648O15.1,
RP11-367G18.2, ANK1, ABI2, RPL21P42, SLC8A3, ZMYM2, COL21A1, LYRM2, PRR16, ACTR3B, DACH1, SV2B, LINGO1, RHCE, KCNT2, FREM3, ZNF542P, FARP1, ARHGAP20, FZD3, ASXL3, FAT3, SULT4A1, HECTD2, ROBO2,
ZKSCAN1, LUC7L2, HBG1, FAM153CP, CHD6, ADAT2, OCA2, LCA5, SYNGAP1, SBSPON, SCAI, BTBD10P1, RWDD4P1, SLC35D3, RCOR2, SOBP, ZC3H6, RAB6B, GPC2, PTBP2, PLA2G12A, SSBP3, NCAM1, SECISBP2, KCNH2,
FGFR2, NLK, NCBP3, EPOR, CCP110, SLC1A2, PEX5L, ZBTB34, NAPB, DENND2C, RPS15AP11, GSTM2, NCAN, GYPE, SLC25A36, RBFOX1, MATCAP1, SMAD5, GNAI3, ZSCAN18, GAB1, DLGAP3, AC073065.3, ZSCAN23, CLHC1,
ADGRL3, KCND3, ZNF532, DNM3, ABAT, CTD-2550O8.5, PCYT1B, FAT4, MTFR1L, CACNB1, CLK3P2, PBRM1, RABGAP1L, SEPTIN3, NPPA, KIF5A, ARHGAP6, ZNF264, ZNF606, GCOM1, CNOT4, DPYSL5, UNC5C, DYNC1I1, JAM3,
AGO1, GUCY1B1, NKAIN2, ZNF300P1, CTD-3214H19.12, TMEM151B, MINDY1, LANCL3, TMEM108, TSPOAP1, REEP1, LUC7L3, CDK5R2, RP11-203F10.6, RCOR3, ZNF714, SENP6, SEPTIN5, MFSD2B, TRAPPC3L, H2AC6, HBE1, DZIP3, PTPRN, GNAZ,
NUDT4, DOP1A, H3C10, TRIQK, RP11-142C4.5, LARGE1, AP000705.8, ABRAXAS1, ACTL6B, ZNF814, STON2, RAB3C, ADARB2, RYBP, TSPAN18, TFDP2, CTNNA3, KCNMB2, NSUN5P1, AGO3, ARMH4, RABGAP1, MTHFD2L, GUCY1A2, WNT2,
GFI1B, UBN2, CACHD1, IFT80, C12orf76, ARHGAP32, EIF2AK2, DMD, STMN4, TET2, KCNQ2, CCT6A3P, KIF1A, CTDSPL, NMNAT3, RFX3, MAPT, LGALSL, BSN, WHAMMP2, GLYATL1P1, CYP2B6, SPATA6, GRB14, CNTLN,
WASF1, DLGAP1, C12orf43, OVOS2P, EPHA7, CGGBP1, HBG2, PHC1, MBNL3, DNAJC6, NKAPD1, NEUROD6, NYNRIN, AC152010.1, NEK1, GLYATL1P2, LIFR, CLASP1, ST3GAL3, ZNF528, SLFN14, AC004953.1, PPM1E, FUT9, MED12L

Transcription factor: ZNF334 (zinc finger protein 334)
